CLCN2 (Homo sapiens): relations recorded in MSigDB transcription factor motif sets

CLCN2 has its expression controlled by ELK1; ESRRA; GABPA; GABPB2; HNF4A; LEF1; MAX; MTF1; MYC; MYCN; NF1; NR2F2; NRF1; PITX2; REL; RELA; SP1.